# retinal binding (GO:0016918)

Organism: Homo sapiens
Source: miEAA, GO Annotations indirect mature

microRNAs (23):
- hsa-miR-10a-5p
- hsa-miR-155-5p
- hsa-miR-16-2-3p
- hsa-miR-193b-3p
- hsa-miR-195-3p
- hsa-miR-204-5p
- hsa-miR-211-5p
- hsa-miR-2355-5p
- hsa-miR-3156-3p
- hsa-miR-3679-3p
- hsa-miR-4268
- hsa-miR-4287
- hsa-miR-4301
- hsa-miR-4685-3p
- hsa-miR-4733-5p
- hsa-miR-5002-5p
- hsa-miR-5193
- hsa-miR-615-3p
- hsa-miR-621
- hsa-miR-660-3p
- hsa-miR-6749-3p
- hsa-miR-6793-3p
- hsa-miR-6832-3p
